Organism: Danio rerio
Source: FishEnrichr library Phenotype GeneRIF Predicted zscore
Set type: genes predicted for the term from their co-expression with genes already linked to it

Genes (60):
agrn, appb, arnt2, asic2, atp6ap2, avpr1ab, b3glcta, bhlhe40, bhlhe41, cacna1ab, camk1gb, cdk5r1b, celf2, clstn1, cnr1, ctnnb1, dmxl2, dpysl3, draxina, elovl4a, epha4a, fez1, hsp70.3, hsp90aa1.2, islr2,
kcnip3b, kctd12.1, kctd12.2, kidins220b, kif1b, kif5aa, kirrel1a, ldb2a, ltk, lurap1, mef2cb, msi2b, mycbp2, ncam1a, nes, nkx1-2a, npas4a, nsfa, ntrk3a, nxph1, olfm1a, pcdh15a, rac3b, rtn4r, scn8aa,
sim1a, slc6a5, slit1a, snap25a, sst1.1, tcf7l2, tgfbi, vamp2, zbtb33, zic1

Set: anterior neural keel
